# regulation of transcription from RNA polymerase II promoter (GO:0006357)

Organism: Caenorhabditis elegans
Source: WormEnrichr library GO Biological Process AutoRIF Predicted zscore
Set type: genes predicted for the term from their co-expression with genes already linked to it

Genes (200):
adr-1, afd-1, ain-2, ajm-1, alg-2, arrd-4, atg-2, attf-2, baz-2, bed-2, bet-1, bet-2, C05A9.2, C05D9.7, C06B8.7, C16H3.3, C33D9.5, C35E7.5, C52B9.8, cam-1, casc-3, cbp-1, ccr-4, cdc-14, cdc-25.2,
cdh-4, cec-1, cec-8, ced-11, ceh-20, ceh-27, ceh-86, chd-3, chd-7, chdp-1, cht-1, citk-1, cls-3, cnt-2, coh-1, crb-1, csk-1, cyd-1, daf-1, dcp-66, ddr-2, dgn-1, din-1, dip-2, dlg-1,
dpy-21, dpy-22, dpy-27, ebax-1, EEED8.15, efn-4, egl-27, elks-1, elt-1, emb-5, epc-1, epg-7, epi-1, eya-1, F09C8.2, F13C5.2, F31A3.5, F33E2.5, F33H2.3, F39C12.1, F44F1.6, F46H5.4, F52G3.1, F53B3.5, F53H1.4,
F59C12.3, fbxc-51, fox-1, fust-1, gck-4, gei-4, gei-8, grdn-1, hcp-6, his-24, hmg-1.1, hmg-11, hmp-1, hmr-1, hpk-1, hrpa-1, hrpr-1, igcm-3, inx-3, jmjd-2, K10C3.4, lam-1, lam-2, lam-3, ldb-1,
let-19, let-418, let-526, lgl-1, lin-15B, lin-17, lin-66, lron-11, mab-20, mbk-2, mcd-1, mec-8, mig-10, mig-15, mig-38, mnp-1, myrf-2, nhr-25, nono-1, nosr-1, nova-1, nrd-1, nsy-1, nurf-1, pbrm-1,
pha-4, phm-2, pis-1, pkn-1, plx-1, pop-1, ppm-1.D, pqn-15, pqn-20, pqn-39, pqn-41, pqn-65, pqn-80, pqn-87, ptp-3, ptrn-1, pxd-1, pygo-1, R04E5.8, rho-1, sam-10, sax-3, scd-1, sdc-3, sdn-1,
sea-2, sec-16A.2, set-16, set-19, set-26, sex-1, skr-21, sma-1, sma-9, snrp-200, sop-2, sop-3, sor-1, spat-3, spc-1, src-1, ssl-1, sto-1, sup-26, sup-37, swan-2, swsn-1, swsn-3, swsn-4, swsn-7,
syd-2, syg-2, T09B4.5, T22B7.4, T24B8.3, T26C12.3, taf-3, tam-1, tcl-2, ten-1, tol-1, top-1, top-2, tres-1, tsct-2, unc-34, unc-70, unc-84, vab-1, wnk-1, Y39G10AR.11, Y49A10A.2, Y75B8A.6, ZK1053.4, ztf-6
